Organism: Homo sapiens
Source: Enrichr library DisGeNET
Set type: genes associated with a disease
Resource: https://www.disgenet.org

Genes (11):
- SPTBN2 (spectrin beta, non-erythrocytic 2)
- HSPA5 (heat shock protein family A (Hsp70) member 5)
- TK2 (thymidine kinase 2)
- ATXN1 (ataxin 1)
- BEAN1 (brain expressed associated with NEDD4 1)
- PDYN (prodynorphin)
- CACNA1A (calcium voltage-gated channel subunit alpha1 A)
- SIL1 (SIL1 nucleotide exchange factor)
- FXN (frataxin)
- MT-ATP6 (mitochondrially encoded ATP synthase 6)
- TTBK2 (tau tubulin kinase 2)

Gene set: Spinocerebellar Degeneration
